Organism: Homo sapiens
Source: Alliance of Genome Resources disease annotations
Evidence codes: IAGP association of genotype and phenotype; IEA electronic annotation

Associated genes (1):
- CLCN7 (Cl-/H+ antiporter 7): implicated via orthology, IEA based on Clcn7 (Mmu) | implicated, IAGP

Disease: autosomal dominant osteopetrosis 2
An osteopetrosis characterized by autosomal dominant inheritance of sclerosis predominantly involving the spine, the pelvis, and the skull base, bone fragility and dental abscesses that has material basis in mutation in the CLCN7 gene on chromosome 16p13.
Identifier: DOID:0110938
Synonyms: Albers-Schonberg osteopetrosis; autosomal dominant osteopetrosis type 2; autosomal dominant osteopetrosis, type II; OPTA2
Parent terms: is a autosomal dominant disease; is a spinal disease; is a osteopetrosis
